Organism: Homo sapiens
Source: Enrichr library PFOCR Pathways 2023
Set type: genes read from a pathway figure of a published paper
Resource: https://pfocr.wikipathways.org/

Genes (37):
MMP13, ILK, MAPK3, MAP3K7, ROCK2, GRB2, PAK1, HRAS, NLK, CAT, SMAD2, PLAT, GSK3B, MAPK13, WIF1, SP1, MAPK1, MMP7, PLG, LIMK1, CDC42, TAB1, RAC1, PLAUR, DOCK1,
XIAP, NUCLEOLIN, PLAU, MTOR, SMAD3, VTN, CP, LRP5, VAV1, TGFB1, MDM2, CRK

Gene set: PMC4877093 F2
Study: PMC4877093
